# Noninfectious gastroenteritis

Organism: Homo sapiens
Source: Enrichr library PheWeb 2019
Set type: genes mapped to variants associated with a trait
Resource: http://pheweb.sph.umich.edu/

Genes (27):
- AC003101.1
- AC019294.1
- ADRA1A (adrenoceptor alpha 1A)
- ARHGAP6 (Rho GTPase activating protein 6)
- BTNL9 (butyrophilin like 9)
- CEP192 (centrosomal protein 192)
- CPO (carboxypeptidase O)
- CWC22 (CWC22 spliceosome associated protein)
- DCPS (decapping enzyme, scavenger)
- DNAAF11 (dynein axonemal assembly factor 11)
- DOK5 (docking protein 5)
- FOXRED1 (FAD dependent oxidoreductase domain containing 1)
- GJB2 (gap junction protein beta 2)
- GPR55 (G protein-coupled receptor 55)
- KCNMB3 (potassium calcium-activated channel subfamily M regulatory beta subunit 3)
- NCOA7 (nuclear receptor coactivator 7)
- NPAS3 (neuronal PAS domain protein 3)
- RPUSD4 (RNA pseudouridine synthase D4)
- RYR3 (ryanodine receptor 3)
- SIRAL1 (SIR2 antiphage like 1)
- SYT1 (synaptotagmin 1)
- TCERG1L (transcription elongation regulator 1 like)
- TIRAP (TIR domain containing adaptor protein)
- XXYLT1 (xyloside xylosyltransferase 1)
- ZMIZ1 (zinc finger MIZ-type containing 1)
- ZNF639 (zinc finger protein 639)
- ZWINT (ZW10 interacting kinetochore protein)
